acetyl-CoA biosynthetic process
Aspergillus nidulans FGSC A4, Gene Ontology annotations

The chemical reactions and pathways resulting in the formation of acetyl-CoA, a derivative of coenzyme A in which the sulfhydryl group is acetylated.

Identifier: GO:0006085
Synonyms: acetyl-CoA anabolism; acetyl-CoA biosynthesis; acetyl-CoA formation; acetyl-CoA synthesis
Parent terms: is a acetyl-CoA metabolic process; is a acyl-CoA biosynthetic process
Child terms with annotated genes: pyruvate decarboxylation to acetyl-CoA (4)
Aspect: biological process
Evidence codes: IBA biological aspect of ancestor; IEA electronic annotation

Genes annotated directly (3):
- AN4914: involved in, IEA
- ANIA_02436 (ATP-citrate synthase subunit aclB): involved in, IBA
- facA: involved in, IBA; IEA

Further genes annotated to more specific terms (4):
- ANIA_05162 (pyruvate dehydrogenase (acetyl-transferring) subunit E1 alpha pdhB)
- ANIA_06708 (dihydrolipoyllysine-residue acetyltransferase pdhA)
- ANIA_09403 (pyruvate dehydrogenase (acetyl-transferring) subunit E1 beta)
- pdx1 (protein pdhX)
